# PTK2 (protein tyrosine kinase 2)

Organism: Homo sapiens
Source: KEA3, PTMsigDB library
Content: substrates from PTMsigDB

Substrates (15):
- BCAR1 (BCAR1 scaffold protein, Cas family member)
- NANOG (Nanog homeobox)
- RET (ret proto-oncogene)
- GIT1 (GIT ArfGAP 1)
- ITGB7 (integrin subunit beta 7)
- LAT (linker for activation of T cells)
- ACTN1 (actinin alpha 1)
- ATP2B4 (ATPase plasma membrane Ca2+ transporting 4)
- PTK2 (protein tyrosine kinase 2)
- TRIO (trio Rho guanine nucleotide exchange factor)
- CDCP1 (CUB domain containing protein 1)
- GRB7 (growth factor receptor bound protein 7)
- RAC1 (Rac family small GTPase 1)
- BECN1 (beclin 1)
- SH3GL1 (SH3 domain containing GRB2 like 1, endophilin A2)
